Organism: Homo sapiens
Source: Gene Ontology annotations
Aspect: biological process
Evidence codes: IDA direct assay; NAS non-traceable author statement

Genes annotated directly (3):
- IPO5 (importin 5): involved in, IDA PMID:9687515
- KPNB1 (karyopherin subunit beta 1): involved in, IDA PMID:9687515
- RPL23 (ribosomal protein L23): involved in, NAS PMID:1874450

GO term: ribosomal protein import into nucleus
The directed movement of a ribosomal protein from the cytoplasm into the nucleus, across the nuclear membrane. At least some ribosomal proteins, including rpl12, uses the importin 11 pathway as a major route into the nucleus.
Identifier: GO:0006610
Synonyms: ribosomal protein import into cell nucleus; ribosomal protein transport from cytoplasm to nucleus; ribosomal protein-nucleus import
Parent terms: is a protein import into nucleus
